Organism: Rattus norvegicus
Source: Gene Ontology annotations
Aspect: cellular component
Evidence codes: IBA biological aspect of ancestor; IDA direct assay; IEA electronic annotation; ISO sequence orthology; ISS sequence or structural similarity

Genes annotated directly (11):
- Kif3a (kinesin family member 3a): is active in, ISO
- Arl13b (ARF like GTPase 13B): is active in, IBA
- Nphp4 (nephrocystin 4): is active in, IBA | located in, IEA
- Pgr15l (G protein-coupled receptor 15-like): located in, IEA
- Gucy2d (guanylate cyclase 2D): is active in, IBA | located in, IDA PMID:11580282; IEA
- Ift20 (intraflagellar transport 20): is active in, IBA
- Cngb1 (cyclic nucleotide gated channel subunit beta 1): located in, IEA
- Ahi1 (Abelson helper integration site 1): located in, ISS; ISO
- Cngb3 (cyclic nucleotide gated channel subunit beta 3): located in, IEA
- Dnaaf4 (dynein axonemal assembly factor 4): located in, IDA PMID:23300604
- Arl13a (ARF like GTPase 13A): is active in, IBA

Genes annotated directly: located in, IEA; ISO (16):
- Qrfpr (pyroglutamylated RFamide peptide receptor)
- Gli3 (GLI family zinc finger 3)
- Ano2 (anoctamin 2)
- Wdr19 (WD repeat domain 19)
- Drd2 (dopamine receptor D2)
- Pkd2l1 (polycystin 2 like 1, transient receptor potential cation channel)
- Sufu (SUFU negative regulator of hedgehog signaling)
- Gli2 (GLI family zinc finger 2)
- Cep89 (centrosomal protein 89)
- Mchr1 (melanin-concentrating hormone receptor 1)
- Ift140 (intraflagellar transport 140)
- Bbs4 (Bardet-Biedl syndrome 4)
- Tubg1 (tubulin, gamma 1)
- Gli1 (GLI family zinc finger 1)
- Mlf1 (myeloid leukemia factor 1)
- Rab8a (RAB8A, member RAS oncogene family)

Genes annotated directly: located in, ISO (16):
- Gpr83 (G protein-coupled receptor 83)
- Pkd1l1 (polycystin 1 like 1, transient receptor potential channel interacting)
- Sstr3 (somatostatin receptor 3)
- Septin9 (septin 9)
- Saxo6 (stabilizer of axonemal microtubules 6)
- Drd1 (dopamine receptor D1)
- Galr3 (galanin receptor 3)
- Rpgrip1 (RPGR interacting protein 1)
- Septin2 (septin 2)
- Glis2 (GLIS family zinc finger 2)
- Ift88 (intraflagellar transport 88)
- Npy2r (neuropeptide Y receptor Y2)
- Cfap69 (cilia and flagella associated protein 69)
- Drd5 (dopamine receptor D5)
- Septin7 (septin 7)
- Erich3 (glutamate-rich 3)

Shown not to apply (1):
- Pcm1 (pericentriolar material 1): located in, ISO

Further genes annotated to more specific terms (157):
Abca4, Adcy3, Adgrv1, Alpk1, Ank3, Arl3, Arr3, Atp1a4, Bbs7, Bsg, C13h1orf115, Cacna1f, Cdc14a, Cdc50a, Cdh23, Cdhr1, Cep250, Cep290, Cerkl, Cetn1, Cetn2, Cetn3, Cfap410, Cfap96, Cib2,
Cnga1, Cnga2, Cnga3, Cnga4, Crb1, Dcdc2a, Dynll2, Elmod3, Enkd1, Exoc2, Exoc4, Exoc5, Exoc7, Exoc8, Fam161a, Galr2, Gnat1, Gnat2, Gnat3, Gnb1, Gnb3, Gnb5, Gngt1, Gpr161, Grk1,
Grk2, Grxcr1, Guca1a, Guca1b, Gucy2e, Gucy2f, Hnf1a, Ift122, Ift52, Ift57, Ift80, Iftap, Impg1, Inha, Iqcb1, Kiaa1549, Kif17, Kifap3, Kncn, Lca5, Lyar, Magi2, Mak, Map1a, Map1b,
Mc4r, Mertk, Mkks, Myo3b, Myo5a, Myo7a, Myrip, Nmur1, Npffr1, Nphp1, Npy5r, Nup42, Ocrl, Opn1mw, Opn1sw, Opn3, Opn5, Pcare, Pcdh15, Pdc, Pde6a, Pde6b, Pde6c, Pde6d, Pde6g,
Pde6h, Pex6, Phlpp2, Phyh, Pip4k2a, Pkhd1, Prcd, Prkca, Prlhr, Prom1, Prph, Prph2, Ptch1, Ptgs1, Ptprk, Rab27a, Rab37, Rac1, Rapgef4, Rd3, Rgs9, Rgs9bp, Rho, Rom1, Rp1,
Rp1l1, Rpgr, Rpgrip1l, Rsph9, Sag, Sdccag8, Shank2, Slc24a1, Slc24a2, Slc24a4, Smo, Spata7, Sptbn5, Strc, Stx3, Tbcc, Tiam1, Tmem237, Topors, Tsga10ip, Ttc8, Ttll4, Ttll5, Ttll6, Ttll7,
Tulp1, Tulp3, Ush1c, Ush1g, Ush2a, Vcan, Whrn

GO term: non-motile cilium
A cilium which may have a variable array of axonemal microtubules but does not contain molecular motors.
Identifier: GO:0097730
Synonyms: immotile cilium; nonmotile cilium
Parent terms: is a cilium
Child terms with annotated genes: 9+0 non-motile cilium (160); 9+2 non-motile cilium (13); non-motile cilium membrane (9)
